Organism: Pseudomonas aeruginosa PAO1
Source: Gene Ontology annotations
Aspect: molecular function
Evidence codes: IEA electronic annotation

Genes annotated directly (1):
- PA3764 (membrane-bound lytic murein transglycosylase F): enables, IEA

Further genes annotated to more specific terms (11):
PA2963, PA4000, PA1171, algL, PA3992, PA4485, PA1222, sltB1, PA2865, mltB1, mltD

GO term: carbon-oxygen lyase activity, acting on polysaccharides
Catalysis of the cleavage of a carbon-oxygen bond by the elimination of an alcohol from a polysaccharide.
Identifier: GO:0016837
Parent terms: is a carbon-oxygen lyase activity
Child terms with annotated genes: peptidoglycan lytic transglycosylase activity (11); poly(beta-D-mannuronate) lyase activity (1)
